# sugar mediated signaling pathway

Organism: Arabidopsis thaliana
Source: Gene Ontology annotations
Aspect: biological process
Evidence codes: IBA biological aspect of ancestor; IEA electronic annotation; IMP mutant phenotype; TAS traceable author statement

The process in which a change in the level of a mono- or disaccharide such as glucose, fructose or sucrose triggers the expression of genes controlling metabolic and developmental processes.

Genes annotated directly (34):
- RGS1 (REGULATOR OF G-PROTEIN SIGNALING 1): acts upstream of or within, IMP PMID:18817773
- AT5G11850 (Protein kinase superfamily protein): involved in, IEA
- LBA1 (RNA helicase): acts upstream of or within, IMP PMID:16740149
- ABA2 (NAD(P)-binding Rossmann-fold superfamily protein): acts upstream of or within, TAS PMID:12663220
- ABI4 (Integrase-type DNA-binding superfamily protein): acts upstream of or within, TAS PMID:12663220
- AT1G73660 (protein tyrosine kinase family protein): acts upstream of or within, IMP PMID:24320620 | involved in, IEA
- REF6 (relative of early flowering 6): acts upstream of or within, TAS PMID:12663220
- 5PTASE13 (Endonuclease/exonuclease/phosphatase family protein): acts upstream of or within, IMP PMID:18931139
- EIN3 (Ethylene insensitive 3 family protein): acts upstream of or within, TAS PMID:12663220
- CTR1 (Protein kinase superfamily protein): acts upstream of or within, TAS PMID:12663220 | involved in, IEA
- SR45 (arginine/serine-rich 45): acts upstream of or within, IMP PMID:20699397 | involved in, IMP PMID:27436712
- ABA1 (zeaxanthin epoxidase (ZEP) (ABA1)): acts upstream of or within, TAS PMID:12663220
- SIS3 (SUGAR-INSENSITIVE 3): acts upstream of or within, IMP PMID:20147494 | involved in, IEA; IBA
- EIN2 (NRAMP metal ion transporter family protein): acts upstream of or within, TAS PMID:12663220
- CPR5 (CPR5 protein): acts upstream of or within, TAS PMID:12663220
- TPS1 (trehalose-6-phosphate synthase): acts upstream of or within, IMP PMID:15667325
- ETO1 (tetratricopeptide repeat (TPR)-containing protein): acts upstream of or within, TAS PMID:12663220
- HXK2 (hexokinase 2): acts upstream of or within, IMP PMID:9014361
- ETR1 (Signal transduction histidine kinase, hybrid-type, ethylene sensor): acts upstream of or within, TAS PMID:12663220
- PRL (Minichromosome maintenance (MCM2/3/5) family protein): acts upstream of or within, TAS PMID:12663220
- ABA3 (molybdenum cofactor sulfurase (LOS5) (ABA3)): acts upstream of or within, TAS PMID:12663220
- ABI5 (Basic-leucine zipper (bZIP) transcription factor family protein): acts upstream of or within, TAS PMID:12663220
- KIN10 (SNF1 kinase homolog 10): acts upstream of or within, IMP PMID:19302419
- DOG1 (delay of germination 1): acts upstream of or within, IMP PMID:17890372
- CUL4 (cullin4): acts upstream of or within, IMP PMID:18223036
- HXK1 (hexokinase 1): acts upstream of or within, TAS PMID:12663220
- PSB29 (photosystem II reaction center PSB29 protein): acts upstream of or within, IMP PMID:16582010
- AT1G18160 (Protein kinase superfamily protein): involved in, IEA
- SLO2 (Pentatricopeptide repeat (PPR) superfamily protein): acts upstream of or within, IMP PMID:22540321
- bZIP1 (basic leucine-zipper 1): involved in, IMP PMID:20080816
- PRL1 (pleiotropic regulatory locus 1): acts upstream of or within, IMP PMID:18223036
- ASML2 (activator of spomin::LUC2): acts upstream of or within, IMP PMID:15960623
- BT2 (BTB and TAZ domain protein 2): involved in, IMP PMID:19525324
- AT4G24480 (Protein kinase superfamily protein): involved in, IEA

Further genes annotated to more specific terms (8):
PAP1, AT5G10020, VAB1, TOR, ABF2, RPT5B, AT5G25560, GNC

Identifier: GO:0010182
Synonyms: sugar mediated signalling
Parent terms: is a carbohydrate mediated signaling
Child terms with annotated genes: sucrose mediated signaling (3); hexose mediated signaling (7)
